Organism: Arabidopsis thaliana
Source: Gene Ontology annotations
Aspect: molecular function
Evidence codes: IDA direct assay

Genes annotated directly (1):
- EMB3114 (Mitochondrial transcription termination factor family protein): enables, IDA PMID:33391315

GO term: plastid PEP RNA polymerase core enzyme binding
Binding to a bacterial-type plastid PEP RNA polymerase core enzyme, typically consisting of two alpha, one beta, one beta prime, and one double prime subunit.
Identifier: GO:0001052
Parent terms: is a bacterial-type RNA polymerase core enzyme binding
